Organism: Escherichia coli K-12
Source: Gene Ontology annotations
Aspect: molecular function
Evidence codes: IDA direct assay; IEA electronic annotation

Genes annotated directly (1):
- rutA (pyrimidine monooxygenase RutA): enables, IDA PMID:20369853; IDA PMID:20400551; IEA

GO term: uracil oxygenase activity
Catalysis of the reaction: FMNH2 + NADH + O2 + uracil = (Z)-3-ureidoacrylate + FMN + H+ + H2O + NAD+. Can also use thymine as a substrate.
Identifier: GO:0052614
Parent terms: is a oxidoreductase activity, acting on paired donors, with incorporation or reduction of molecular oxygen
